sleep
Homo sapiens, Harmonizome dataset GO Biological Process Annotations 2015

Any process in which an organism enters and maintains a periodic, readily reversible state of reduced awareness and metabolic activity. Usually accompanied by physical relaxation, the onset of sleep in humans and other mammals is marked by a change in the electrical activity of the brain. (Gene Ontology, GO_0030431)

Link: http://amigo.geneontology.org/amigo/term/GO:0030431
Set type: biological process

Genes (10):
CACNA1I FOS GRIN2A HTR2A IL18 MRGPRX2 OXT OXTR PTGDR SLC29A1
